Relations of Homo sapiens KRT43P in curated interaction databases, through Pathway Commons

KRT43P interacts with DDX39A (BioGRID) [PMID 32393512].